Protein kinase C-like, phorbol ester/diacylglycerol-binding domain
Caenorhabditis elegans, WormEnrichr library InterPro Domains 2019

Set type: genes whose proteins contain a domain or belong to a family

Genes (16):
pkc-1 mtm-5 tpa-1 dkf-1 lin-45 dkf-2 mrck-1 vav-1 ksr-2 let-502 dgk-5 ksr-1 pkc-2 pkc-3 dgk-3 unc-13
